# ZNF181 (zinc finger protein 181)

Organism: Homo sapiens
Source: ChEA3 tissue library, retina
Content: genes co-expressed with the factor in samples of this tissue

Co-expressed genes (300):
PCMTD2, ZNF302, ZNF615, ZNF671, ZNF763, ZNF136, ZNF253, PNMA8A, ZNF606, ZNF844, ZNF420, ZNF540, ZNF577, ZNF772, ZNF30, LAMTOR3, ZNF432, ZNF211, RABEP1, ZNF491, ZNF737, TMX4, ZNF649, GPM6B, C18orf32,
HSDL1, GPRASP2, ZNF134, NDUFA5, NAP1L3, GET1, ZNF536, ZNF582, ZNF780B, RAB39B, ZNF776, ZNF254, GPRASP3, ZNF24, DYRK1A, ZNF880, ZNF329, ZNF415, CIRBP, ZFP3, ZNF418, ZNF569, UQCRC2, TCP10L, PRPSAP2,
ZNF627, ZNF230, ZNF132, ZNF461, FAM161A, ZNF304, ZNF614, RHOT1, ANKRD46, ZNF350, TSPAN3, USP51, PRKACB, ZNF616, ZFP14, ZNF180, TERF2IP, KAT8, TADA2A, FAM219B, SMIM10L2A, ZNF14, LRRC49, COX11, CELF6,
AKTIP, NLK, NRIP1, TTC3P1, CLCN4, VN1R1, USP16, RBM11, ZNF709, HMGN1, ZNF433, PCYT1B, ZNF404, SERINC1, GPRASP1, TAF9B, ZNF112, MROH8, CECR2, ITSN1, ZNF875, COQ7, VEZF1, AMZ2P1, AFF2,
TMEM50B, DGCR6, LSM14A, ZNF271P, ATXN7L3B, EPB41L5, KCTD15, MTMR3, BEX4, CLCN3, RSPH14, ZNF287, ZNF790, COA5, C22orf39, NDFIP1, ZNF555, DRC3, VN1R107P, PEX11A, IFT88, KAT2B, MYT1, WNK3, VASH1,
AC074141.3, PJA2, RYR1, TTLL1, TARS3, PAK5, FUNDC2, CADM1, ZNF781, MAGEE1, CCDC181, ZFP1, ZIK1, CADM2, BRWD1, ZNF791, BBS4, ZNF227, IFT46, HPS4, BSPH1, HMG20A, KIFAP3, NLGN4X, TPD52,
UBL3, RD3L, ATOSA, CPE, SETDB2, CRX, AC025335.1, KIZ, AC006116.22, NGRN, AC074141.1, BMI1, NEXMIF, URI1, RP5-1028K7.3, ZNF274, TRIB2, SLC12A6, ZNF626, ADPRM, PJA1, ADCY1, ZNF260, PPM1E, GPBP1,
BTBD3, COX20, FAM8A1, MAOA, PAIP2, ANP32A, RP5-981L23.2, NAP1L2, SLC40A1, ZNF586, HDHD2, CTD-2245F17.3, TENM1, TCP10L3, ZNF700, SPOP, KIF21A, PROM1, RNF170, KCTD7, ZSCAN18, CTD-3018O17.5, ZNF175, SHROOM2, EPHX2,
ZNF534, FRMD4B, SEC62, SNN, HTATSF1, TTC3, MTNAP1, ULK2, PAK3, CCSAP, MATCAP2, WASF3, SPIN3, RORA, ZNF841, OFD1, ABCG1, SAXO6, ZNF502, SYP, CHN2, BTRC, RNF150, ZSWIM3, ARHGEF9,
TSPAN31, ZNF334, GRAMD1B, DLG4, VBP1, YPEL2, KRT222, EZH1, SYNJ1, CELF4, TRIM36, SECISBP2L, PDC, RALGPS1, HOOK1, ZFP30, TCEAL7, MTFR1L, TTBK2, GEMIN8, PNPLA8, PPM1B, MAGEH1, ISCA1, FOXO3,
PDE4DIP, ZNF417, SUGP2, ZNF337, KDM6A, GABRB3, FBXL5, EML1, FBXO3, PGRMC1, KLHDC2, MPP4, TM2D3, RAB18, SVOP, BBS2, RP4-669P10.19, SYT9, SERF1B, RNF146, SLC9A6, LRRC37BP1, STAG2, LRRC37B, RP1,
RBM18, VPS36, AL008723.1, CDHR1, CPLX4, RHPN2, LRIT3, TCEAL5, KAT14, ENDOV, SYT1, ANKRD12, ZNF222, DOP1A, IMPG2, AP3S2, IFT27, LETM1P2, NAPSB, ADARB1, MINDY2, LIN7A, WBP2NL, RFPL3S, MAP7
